Organism: Homo sapiens
Source: Harmonizome dataset Pathway Commons Protein-Protein Interactions
Set type: interacting protein
Association: protein-protein associations from low-throughput or high-throughput protein-protein interaction data
Measurement: association by data aggregation

Genes (7):
MAPK14 INTS5 INTS3 UBC INTS1 CEP63 INTS6

Set: DDX26B
DEAD/H (Asp-Glu-Ala-Asp/His) box polypeptide 26B.  (NCBI Entrez Gene Database, 203522)
Link: http://www.ncbi.nlm.nih.gov/gene/203522
